Organism: Mus musculus
Source: miEAA, Published expressed tissue precursor

microRNAs (134):
- mmu-mir-151
- mmu-mir-1943
- mmu-mir-328
- mmu-mir-652
- mmu-mir-411
- mmu-mir-125b-2
- mmu-mir-107
- mmu-mir-130b
- mmu-mir-193a
- mmu-mir-342
- mmu-mir-181a-2
- mmu-mir-511
- mmu-mir-32
- mmu-mir-340
- mmu-mir-187
- mmu-mir-450b
- mmu-mir-30b
- mmu-mir-7226
- mmu-mir-744
- mmu-mir-28a
- mmu-mir-200b
- mmu-mir-7015
- mmu-mir-181c
- mmu-mir-181d
- mmu-mir-204
- mmu-mir-194-2
- mmu-mir-542
- mmu-mir-183
- mmu-mir-19b-2
- mmu-mir-326
- mmu-mir-212
- mmu-mir-92b
- mmu-mir-130a
- mmu-mir-148b
- mmu-mir-16-1
- mmu-mir-335
- mmu-let-7f-2
- mmu-mir-361
- mmu-mir-132
- mmu-mir-500
- mmu-mir-190a
- mmu-mir-1947
- mmu-mir-29a
- mmu-mir-541
- mmu-mir-484
- mmu-mir-501
- mmu-let-7a-1
- mmu-mir-200a
- mmu-mir-150
- mmu-mir-139
- mmu-mir-146a
- mmu-mir-455
- mmu-mir-103-2
- mmu-mir-148a
- mmu-mir-143
- mmu-mir-195a
- mmu-mir-221
- mmu-mir-5099
- mmu-mir-532
- mmu-mir-15b
- mmu-mir-182
- mmu-mir-16-2
- mmu-mir-23b
- mmu-mir-99a
- mmu-mir-186
- mmu-mir-122
- mmu-mir-10b
- mmu-mir-96
- mmu-mir-674
- mmu-mir-188
- mmu-mir-320
- mmu-mir-877
- mmu-let-7g
- mmu-mir-203
- mmu-mir-1981
- mmu-mir-7a-1
- mmu-mir-802
- mmu-mir-872
- mmu-mir-31
- mmu-mir-15a
- mmu-mir-145a
- mmu-mir-184
- mmu-mir-34c
- mmu-mir-582
- mmu-mir-153
- mmu-let-7a-2
- mmu-mir-339
- mmu-mir-6236
- mmu-mir-181a-1
- mmu-mir-34a
- mmu-mir-210
- mmu-mir-26b
- mmu-mir-345
- mmu-mir-423
- mmu-let-7c-1
- mmu-mir-378b
- mmu-mir-350
- mmu-mir-144
- mmu-mir-322
- mmu-mir-33
- mmu-mir-98
- mmu-mir-1948
- mmu-mir-23a
- mmu-mir-3105
- mmu-mir-574
- mmu-mir-7116
- mmu-mir-92a-2
- mmu-mir-379
- mmu-mir-27a
- mmu-mir-194-1
- mmu-mir-362
- mmu-mir-375
- mmu-mir-598
- mmu-mir-99b
- mmu-mir-676
- mmu-mir-152
- mmu-mir-101b
- mmu-mir-30a
- mmu-mir-421
- mmu-mir-10a
- mmu-mir-192
- mmu-mir-106b
- mmu-mir-351
- mmu-mir-128-1
- mmu-mir-30c-1
- mmu-mir-193b
- mmu-mir-874
- mmu-mir-149
- mmu-mir-301a
- mmu-mir-222
- mmu-mir-700
- mmu-mir-185
- mmu-mir-300
- mmu-mir-1198

microRNA set: Liver
